antigen processing and presentation following phagocytosis (GO:0002747)
Mus musculus, miEAA, GO Annotations indirect mature

microRNAs (1):
- mmu-miR-181a-5p
